# integrated stress response signaling

Organism: Bos taurus
Source: Gene Ontology annotations
Aspect: biological process
Evidence codes: IEA electronic annotation; ISS sequence or structural similarity

The series of molecular signals generated in response to diverse stress stimuli required to restore cellular homeostasis. The core event in this pathway is the phosphorylation of eIF2 alpha by one of four members of the eIF2a kinase family (EIF2AK1/HRI, EIF2AK2/PKR, EIF2AK3/PERK and EIF2AK4/GCN2), which leads to a decrease in global protein synthesis and the induction of selected genes, including the transcription factor ATF4, that together promote cellular recovery.

Genes annotated directly (3):
- ATF4 (activating transcription factor 4): involved in, ISS
- OMA1 (OMA1 zinc metallopeptidase): involved in, ISS; IEA
- QRICH1 (glutamine rich 1): involved in, ISS; IEA

Further genes annotated to more specific terms (10):
- ATAD3A (ATPase family, AAA domain containing 3A)
- DELE1 (DAP3 binding cell death enhancer 1)
- EIF2AK3 (eukaryotic translation initiation factor 2 alpha kinase 3)
- EIF2AK4 (eukaryotic translation initiation factor 2 alpha kinase 4)
- EIF2S1 (eukaryotic translation initiation factor 2 subunit alpha)
- IMPACT (impact RWD domain protein)
- KCMF1 (potassium channel modulatory factor 1)
- NFE2L2 (NFE2 like bZIP transcription factor 2)
- RPAP2 (RNA polymerase II associated protein 2)
- UBR4 (ubiquitin protein ligase E3 component n-recognin 4)

Identifier: GO:0140467
Parent terms: is a cellular response to stress; is a intracellular signaling cassette
Child terms with annotated genes: PERK-mediated unfolded protein response (6); HRI-mediated signaling (7); GCN2-mediated signaling (2)
